Organism: Homo sapiens
Source: KEA3, PhosphoNetworks.rawKSI library
Content: substrates found on protein microarrays (PhosphoNetworks)

Substrates (175):
ABI2, ACAP2, AKT3, ASAP2, ASCC1, ASCC3, ASPSCR1, BATF, BCL3, CARHSP1, CBFA2T3, CC2D1A, CCNQ, CEP250, CHGB, CIRBP, CLK1, CRIP1, CRIP2, CSDC2, CSDE1, CSRP1, CSRP2, CSRP3, CTTN,
DDX25, DDX39A, DDX42, DNAJB2, DYNC1I1, EIF4A2, EIF4A3, EIF4B, EIF4H, ENO1, ETF1, ETS1, ETV7, EXOSC1, EXOSC3, EXOSC7, EZH1, FAM110D, FHL2, FIP1L1, FKBP1A, GATA3, GLRX2, GPBP1L1, GTF2IRD2,
HDAC7, HHAT, HLCS, HMGN3, HNRNPAB, HNRNPK, ID4, IL17B, IRF3, IRF8, KDM5D, KHDRBS2, LAS1L, LIG1, LRRFIP1, MAGEB1, MAPK12, MAPK7, MBNL3, MCM7, MDFI, MDM4, MEIS3, MEOX1, MRE11,
NAA16, NAP1L3, NCAPG, NCBP2, NDUFB4, NEK3, NEUROD1, NIPBL, NOC2L, NUAK1, NUCLEOLIN, NUDT1, NUDT21, NUDT3, NUP35, OLIG3, PAXBP1, PCBD1, PDCD2, PKN3, PKNOX1, PLG, POP7, POU6F1, PPIE,
PPP1R13L, PPP1R8, PPP5C, PQBP1, PRICKLE3, PRKAR1A, PSMA6, PSMC3, PSPC1, PUM1, R3HDM2, RABL3, RAD51B, RBM17, RBM38, RBM46, RNF114, RPA1, RPA2, RSBN1, RUVBL1, RUVBL2, RXRA, SARNP, SARS1,
SERBP1, SLC4A1AP, SMARCC1, SMPX, SNRNP70, SNRPE, SNUPN, SOX10, SP100, SPEG, SRA1, SRF, SRRM3, SRXN1, SSX2, SSX3, SSX4, SUMO4, TAF5L, TAF7, TBX20, TCEAL6, TEAD3, TERF2IP, TFPT,
TIA1, TMIGD2, TPI1, TRIP10, TRIR, TSC22D4, U2AF1, UBE2A, UBE2I, UBXN1, WDR45B, WWTR1, XPA, XRCC4, ZBTB4, ZC3H7A, ZHX1, ZHX3, ZMYM3, ZNF160, ZNF34, ZNF502, ZNF765, ZNF784, ZYX

Kinase: CAMKK1 (calcium/calmodulin dependent protein kinase kinase 1)
